Organism: Candida tropicalis MYA-3404
Source: Gene Ontology annotations
Aspect: molecular function
Evidence codes: IEA electronic annotation

Genes annotated directly (2):
- BMH1 (14-3-3 family protein): enables, IEA
- RVS161 (amphiphysin-like protein): enables, IEA

GO term: protein domain specific binding
Binding to a specific domain of a protein.
Identifier: GO:0019904
Synonyms: protein domain-specific binding
Parent terms: is a protein binding
